Gene class: Terminal addition
Species: Homo sapiens
Database: Human Protein Atlas

Genes (1):
- DNTT (DNA nucleotidylexotransferase)
